Gene set: 2-methoxyestradiol-3,17-bis-O,O-sulfamate
Species: Homo sapiens
Database: Harmonizome dataset CTD Gene-Chemical Interactions
Link: http://ctdbase.org/detail.go?type=chem&acc=C500344
Set type: chemical
Association: gene-chemical associations by manual literature curation
Measurement: association by literature curation

Genes (7):
CASP9, MKI67, CASP3, PARP1, STS, BID, KDR
